Curated Gene Ontology annotations of one organism
Evidence codes: EXP inferred from experiment; IDA direct assay; IPI physical interaction; ISS sequence or structural similarity

clathrin-dependent endocytosis of virus by host cell (biological process, GO:0075512)
- env (Envelope glycoprotein gp160): involved in, ISS

fusion of virus membrane with host plasma membrane (biological process, GO:0019064)
- env: involved in, ISS

negative regulation of glycoprotein biosynthetic process (biological process, GO:0010561)
- nef (Protein Nef): involved in, ISS

protein export from nucleus (biological process, GO:0006611)
- rev (Protein Rev): involved in, IDA PMID:14644169

regulation of calcium-mediated signaling (biological process, GO:0050848)
- nef: involved in, ISS

symbiont-mediated suppression of host antigen processing and presentation of peptide antigen via MHC class I (biological process, GO:0046776)
- nef: involved in, ISS

symbiont-mediated suppression of host apoptosis (biological process, GO:0033668)
- nef: involved in, ISS

symbiont-mediated suppression of host innate immune response (biological process, GO:0052170)
- nef: involved in, ISS

viral life cycle (biological process, GO:0019058)
- nef: involved in, ISS

viral protein processing (biological process, GO:0019082)
- env: involved in, ISS

virion attachment to host cell (biological process, GO:0019062)
- env: involved in, ISS

ATPase binding (molecular function, GO:0051117)
- nef: enables, ISS

CD4 receptor binding (molecular function, GO:0042609)
- nef: enables, ISS
- env: enables, IPI with UniProtKB:P01730 PMID:10922058

DNA polymerase activity (molecular function, GO:0034061)
- gag-pol (Gag-Pol polyprotein): enables, EXP PMID:2476069

MHC class I protein binding (molecular function, GO:0042288)
- nef: enables, ISS

RNA binding (molecular function, GO:0003723)
- rev: enables, EXP PMID:18922466; enables, EXP PMID:23972852

RNA-directed DNA polymerase activity (molecular function, GO:0003964)
- gag-pol: enables, IDA PMID:21545744

identical protein binding (molecular function, GO:0042802)
- gag (Gag polyprotein): enables, IPI with UniProtKB:P03347 PMID:30069050

metal ion binding (molecular function, GO:0046872)
- tat (Protein Tat): enables, EXP (has input ChEBI:29105) PMID:30600181

protein binding (molecular function, GO:0005515)
- vpu (Protein Vpu): enables, IPI with UniProtKB:Q10589 PMID:22072710
- nef: enables, IPI with UniProtKB:P63244 PMID:11312657
- env: enables, IPI with UniProtKB:Q99623 PMID:19906925; enables, IPI with UniProtKB:P35232 PMID:19906925
- gag: enables, IPI with UniProtKB:Q8WUM4 PMID:17350572; enables, IPI with UniProtKB:P61221 PMID:16275648

protein kinase binding (molecular function, GO:0019901)
- nef: enables, ISS

protein-containing complex binding (molecular function, GO:0044877)
- env: enables, IDA (has input UniProtKB:P35232; has input UniProtKB:Q99623) PMID:19906925

signaling receptor binding (molecular function, GO:0005102)
- nef: enables, ISS

thioesterase binding (molecular function, GO:0031996)
- nef: enables, ISS

host cell perinuclear region of cytoplasm (cellular component, GO:0044220)
- env: located in, IDA PMID:19906925

host cell periphery (cellular component, GO:0044538)
- env: located in, IDA PMID:19906925

host cell plasma membrane (cellular component, GO:0020002)
- env: located in, ISS
- gag: located in, ISS

virion membrane (cellular component, GO:0055036)
- gag: located in, ISS

Organism: Human immunodeficiency virus type 1 BH10
